sulfite oxidase activity
Xenopus tropicalis, Gene Ontology annotations

Catalysis of the reaction: H2O + O2 + sulfite = H2O2 + H+ + sulfate.

Identifier: GO:0008482
Synonyms: sulphite oxidase activity
Parent terms: is a oxidoreductase activity, acting on a sulfur group of donors, oxygen as acceptor
Aspect: molecular function
Evidence codes: IBA biological aspect of ancestor; IEA electronic annotation

Genes annotated directly (1):
- suox (sulfite oxidase): enables, IEA; IBA
